GO term: actin cytoskeleton
Species: Candida tropicalis MYA-3404
Database: Gene Ontology annotations
Description: The part of the cytoskeleton (the internal framework of a cell) composed of actin and associated proteins. Includes actin cytoskeleton-associated complexes.
Identifier: GO:0015629
Parent terms: is a cytoskeleton
Child terms with annotated genes: dynactin complex (1); F-actin capping protein complex (2); myosin complex (3); cortical actin cytoskeleton (12)
Aspect: cellular component
Evidence codes: IEA electronic annotation

Genes annotated directly (2):
- PFY1 (profilin): located in, IEA
- PGA63 (Pga63p): located in, IEA

Further genes annotated to more specific terms (16):
ACT1, ARP3, BNI1, BNR1, CTRG_00235, CTRG_00965, CTRG_06087, IQG1, MYO1, MYO2, MYO5, RGA2, RVS167, SAC6, SLA2, WAL1
